# short metacarpal bones

Organism: Mus musculus (genes given as human orthologs)
Source: Harmonizome dataset MPO Gene-Phenotype Associations
Set type: phenotype
Association: gene-phenotype associations from phenotyping studies of knockout mice
Measurement: association by various assays depending on phenotype

reduced length of the five bones of the forepaws that articulate proximally with the carpal bones and distally with the phalanges (Mammalian Phenotype Ontology, MP_0004634)

Genes (13):
- PTH (parathyroid hormone)
- GAS1 (growth arrest specific 1)
- HOXD11 (homeobox D11)
- BMPR1B (bone morphogenetic protein receptor type 1B)
- SFRP2 (secreted frizzled related protein 2)
- HOXD12 (homeobox D12)
- TBX15 (T-box transcription factor 15)
- GDF5 (growth differentiation factor 5)
- ROR2 (ROR family WNT receptor 2)
- HOXD13 (homeobox D13)
- FBN1 (fibrillin 1)
- SHH (sonic hedgehog signaling molecule)
- EVX2 (even-skipped homeobox 2)

Link: http://www.informatics.jax.org/searches/Phat.cgi?id=MP:0004634
